Organism: Canis lupus familiaris
Source: miRDB v6.0
Method: targets predicted by MirTarget, scored from 50 to 100; a score above 80 is most likely real

Predicted targets, score 80 to 90 (38):
- SS18 (SS18 subunit of BAF chromatin remodeling complex)
- DPYSL3 (dihydropyrimidinase like 3)
- ADCY3 (adenylate cyclase 3)
- HHIP (hedgehog interacting protein)
- HOMER1 (homer scaffold protein 1)
- PCMTD1 (protein-L-isoaspartate (D-aspartate) O-methyltransferase domain containing 1)
- C30H15orf62 (chromosome 30 C15orf62 homolog)
- CAMSAP2 (calmodulin regulated spectrin associated protein family member 2)
- OPN3 (opsin 3)
- DCUN1D4 (defective in cullin neddylation 1 domain containing 4)
- SPTY2D1 (SPT2 chromatin protein domain containing 1)
- ACTR10 (actin related protein 10)
- MIDEAS (mitotic deacetylase associated SANT domain protein)
- ZNF521 (zinc finger protein 521)
- CD226 (CD226 molecule)
- ITCH (itchy E3 ubiquitin protein ligase)
- CDIN1 (CDAN1 interacting nuclease 1)
- TRAM1L1 (translocation associated membrane protein 1 like 1)
- BCL10 (BCL10 immune signaling adaptor)
- SAP30L (SAP30 like)
- RRAS2 (RAS related 2)
- NOVA1 (NOVA alternative splicing regulator 1)
- ZNF652 (zinc finger protein 652)
- PSMD12 (proteasome 26S subunit, non-ATPase 12)
- MIA3 (MIA SH3 domain ER export factor 3)
- SLBP (stem-loop histone mRNA binding protein)
- MYCBP2 (MYC binding protein 2)
- KLHL11 (kelch like family member 11)
- ATL3 (atlastin GTPase 3)
- COPB2 (COPI coat complex subunit beta 2)
- AHI1 (Abelson helper integration site 1)
- CALU (calumenin)
- SIRT1 (sirtuin 1)
- OSBPL8 (oxysterol binding protein like 8)
- AZIN1 (antizyme inhibitor 1)
- CCN2 (cellular communication network factor 2)
- SLC25A28 (solute carrier family 25 member 28)
- MED9 (mediator complex subunit 9)

Predicted targets, score 90 to 100 (20):
CSDE1, FAM91A1, LIN28B, GLIS3, RGS7BP, SOX5, SGMS1, TIMM9, PER2, CC2D1B, DAZAP2, CBLL1, ZNF516, TJAP1, MTF2, GDF5, NFE2L2, URI1, STX16, CLOCK

Transcript models since retired from RefSeq, score 80 or more (138):
XM_014118799, XM_014108266, XM_005628183, XM_014119420, XM_003432014, XM_014107005, XM_014113940, XM_005615333, XM_014119145, XM_005629150, XM_014108264, XM_014106286, XM_014115492, XM_005622271, XM_014108361, XM_005635925, XM_003639531, XM_014119425, XM_005629169, XM_014120925, XM_014118466, XM_014115936, XM_014106293, XM_014115493, XM_014108583,
XM_014111971, XM_014121029, XM_014108261, XM_014106291, XM_005615303, XM_005623005, XM_549360, XM_005623003, XM_005621915, XM_014106287, XM_014117973, XM_005628787, XM_014118800, XM_014117332, XM_014108259, XM_014119573, XM_014111163, XM_014108256, XM_014108284, XM_014108359, XM_005636638, XM_005641992, XM_014118210, XM_014121236, XM_014106284,
XM_005638154, XM_014119422, XM_005636709, XM_014119419, XM_014108263, XM_014122167, XM_005635182, XM_005622942, XM_014108365, XM_005628414, XM_014119141, XM_014108276, XM_014118509, XM_014106289, XM_014108278, XM_005635181, XM_014115049, XM_014108257, XM_014119885, XM_005636641, XM_005637898, XM_014119572, XM_014106294, XM_014108258, XM_005615922,
XM_014118801, XM_003433287, XM_005629168, XM_005615681, XM_014119424, XM_014108360, XM_533279, XM_005628994, XM_005636639, XM_005640396, XM_005615305, XM_005641991, XM_014106251, XM_014118810, XM_005628184, XM_014119884, XM_005615928, XM_005635927, XM_014122169, XM_014122168, XM_005630214, XM_846412, XM_014108140, XM_005636640, XM_014120795,
XM_014108265, XM_005627085, XM_014111970, XM_537227, XM_005636704, XM_014115519, XM_014119882, XM_005621914, XM_005629173, XM_005627842, XM_014118809, XM_014106283, XM_014108357, XM_005615923, XM_005628995, XM_003433553, XM_005615301, XM_843366, XM_014119576, XM_014119423, XM_005622270, XM_014118812, XM_534777, XM_005622943, XM_532621,
XM_014111969, XM_539483, XM_005628653, XM_014106285, XM_014108262, XM_005615440, XM_535319, XM_005628654, XM_014119421, XM_005615330, XM_014119883, XM_014106295, XM_014108260

microRNA: cfa-miR-132
